EXOCYTIC VESICLE MEMBRANE
Homo sapiens, Enrichr library COMPARTMENTS Curated 2025

Set type: proteins located in a subcellular compartment
Resource: https://compartments.jensenlab.org/Search

Genes (68):
AMPH ATP2B1 ATP6V1G1 ATP6V1G2 ATP6V1G3 BORCS5 CLCN3 CLTA CLTB DOC2A DTNBP1 DYSF FER1L5 GABRA2 ICA1 KIF1B MCTP1 MCTP2 MYOF OTOF PTPRN2 PTPRS RAB26 RAB3A RAB3B
RAB5A RPH3A SEMA4C SLC17A6 SLC17A7 SLC17A8 SLC18A1 SLC18A2 SLC18B1 SLC32A1 SLC35D3 SLC35F1 SLC35G2 SLC5A7 STX10 STX12 STX6 SV2A SV2B SV2C SYN1 SYN2 SYN3 SYNDIG1 SYNGR1
SYNGR2 SYNGR3 SYNGR4 SYNPR SYP SYPL1 SYPL2 SYT1 SYT2 SYT4 SYT5 SYT8 TMEM163 UNC13A UNC13B UNC13C VAMP1 VAMP2
